Transcription factor: Usf2 (upstream transcription factor 2)
Organism: Mus musculus
Source: TFLink, small- and large-scale evidence (part 3 of 4)

Targets, continued:
Mrpl41, Tom1l2, Dolk, Zscan20, Fundc2, Prkag1, Stx5a, Thoc2l, Nipal3, Tcstv6a, Ubl5, Rnf40, Eya1, B3gnt5, Nt5c3, Marco, Cgref1, Btg3, Lonrf1, Psmc5, Psd3, Afdn, Mtss1, Hoxb7, Msh2,
Rmnd5a, Stard5, Septin5, Adam28, Ikzf5, Birc6, Rara, Ca9, Vars2, Spart, Cr1l, Wfikkn1, Zfp113, Map3k2, Irf8, Ppp6r3, Hacd3, Faf1, Muc13, Prdm15, Maml2, Map2k1, Stambp, Fgfr1, B9d2,
Cmip, Enah, Fads6, Atxn7l1, Rps7, Scpep1, 1700056E22Rik, Fblim1, Hoxb5, Lonrf3, Fbxo11, Amer1, Mthfd1l, Kitl, Nectin4, Pea15a, Tzmp1, Rbmx2, Pex16, Trib3, Tufm, Tsn, Slc16a11, Zfp599, Mrtfb,
Taf6l, Fkbp2, Nadk, Neurl1a, Elp3, Gtf2ird2, Gadd45b, Neurl4, Dcph1, Wbp1, Fcgr3, Ccdc13, Shox2, Ifih1, Mrpl52, Gopc, Pin4, Ccdc93, Dpep2, Fkbp4, Purb, Saa3, Ccrl2, Tbcb, Tmem80,
Rtn4, Esrra, Uba52, Acot4, Nhsl2, Sdf2l1, Telo2, Wdpcp, Gyg1, Specc1l, Gtf2f2, Aph1b, Zfp316, Anp32b, Sema3b, Ms4a4c, Ccndbp1, Prdm9, Plekho2, Tmsb15l, Lgals3bp, Ctdnep1, Lrrc42, Ddx6, Pggt1b,
Tmpo, Gcdh, Sntb1, Ly9, Stub1, Yme1l1, Mrps28, Ptp4a3, Cfl2, Cox6c, Aqp7, Tarbp2, Sla2, Trmt13, Synpo2, Cdc23, Zfp472, Ctbp2, Golga7, Bri3bp, Pycard, Cfap36, Lpin3, Icam1, Ufsp1,
Camk2n1, Abca1, Orai1, Skap2, Il18rap, Ormdl1, Abt1, Ppp1ca, Fra10ac1, Pigw, Smim13, N4bp2l1, Adamts1, Uqcrc1, Agpat3, Eps8l1, Gm29094, Alx3, Nfx1, Bin3, Otud3, Rpain, Lrrfip1, Arfgef3, Dock2,
Mgll, Itgb1, Tasp1, Eif2ak2, Hspa14, Birc2, Tfec, Slc6a8, B4gat1, Gp1ba, Foxn2, Ctsg, Il12rb2, Cep295, Dynlt2b, Tprg1l, Zfp810, Evi5, Gbgt1, Ganc, Nsd1, Morc2a, Smad1, Fbxo48, Ywhaz,
Tubgcp3, Mxd3, Samd14, Card10, Nek3, Bbs5, Emilin2, Dcaf12, Spast, H2bc22, Tbc1d13, Cd164, Slc39a13, Atxn2, Btbd8, Iqcg, Ppp1r11, Pdap1, Cdk5rap1, Hmcn2, Meis2, Tuba1a, Adsl, Osbpl5, Zfp287,
Rnps1, Cc2d1b, H2-T22, Mavs, Zfr, Syne3, Tcam1, Prok2, Tnpo1, Stxbp2, Wif1, Tmem115, Slc16a14, Scpppq1, Ube4b, Zc3hav1, Med17, Trp53, Shank1, Sp7, Arap3, Lca5, Fcgrt, Slc20a1, Lrrc46,
Tedc1, Plgrkt, Emg1, Cstf2t, Chdh, Ahdc1, Aldh1a2, Nme3, Atp9b, Cdk5rap2, Ints5, Il23r, Amotl1, Sdf2, Abi3, Rusc1, Haus4, Pnpt1, Atg14, Snrpd3, Gba1, Mcph1, Kctd17, Cyba, Ddx51,
Edem2, Nphp3, Polr1g, Cux2, Ppp1r16b, Mtcl2, Jdp2, Sos2, P2ry2, Lmbrd1, Dync1h1, Rpgrip1, Arl3, Ndufb6, Gigyf2, BC024978, Nsun7, Hsf2, Lzts1, Hsp90ab1, Tpd52l2, Gm7008, Spidr, Arhgap17, Eif3j1,
Cars1, Castor2, Tmem150b, Akirin2, Serf2, Mrfap1, Vamp3, Clock, Cask, Atp5f1d, Fastkd2, Dnajb2, Srgap2, Pinlyp, Mospd3, Dhx37, Nr2c2, Slf1, Ppp1r10, 4930503B20Rik, Dicer1, Septin6, Tyw3, Ubxn4, Npepps,
Mgat1, Bnip3l, Gad1, Kcnj2, Tll1, Fbxo3, Ccnq, Ptgs1, Sltm, Prelid3b, Klf13, Mypop, Oas1a, Rbmx, Gpr162, 1700001O22Rik, Pabir2, Mapk1ip1l, Baiap2l1, Nnt, Zfp11, Casd1, Mtarc2, Arl10, Ccdc116,
Myoc, Ddx24, Pdhb, Slc35h1, Rnf34, Fut4, Nt5dc1, Gm5444, Rpp21, Flcn, Slc36a1, Stk40, Arsk, Calml3, Cpsf3, Trmt10b, Cd300ld3, Crkl, Zfp300, Calr, Gm28043, Thyn1, Tjap1, Prpf8, Acin1,
Gm5150, Abcd2, Lzic, Csk, Yap1, Ap2b1, Dars2, Commd3, Cmtm4, Timm8a1, Use1, Csf1, Lamtor2, Mtfr1l, Ptpa, Esco1, Man2b2, Shcbp1l, Cenps, Sirt2, Amd1, Zfp526, Prr19, Trcg1, Yrdc,
Blmh, Rbm45, Fam174a, Cyfip1, Sumo3, Tmem164, Rasl2-9, Ikbip, Pdpk1, Mipol1, Bcl2l13, Poldip2, Nop9, Clec2i, Stard6, Pctp, Kdm1a, Tfam, Apbb1ip, Wdr45, Tob2, Tmem64, Trim3, Vkorc1, Sdad1,
Nanp, Fabp7, Slc35b4, Hcn1, Tefm, Ablim1, Ercc8, Banf1, Rnpc3, Creld1, Fam43a, Slc12a9, Fam222b, Taf4, AA474408, Kctd3, Taf1c, Uqcc2, Cog4, Pabpn1, Kif2c, Alkbh2, Alg3, Zfp189, Usf2,
Arid3b, Naa40, Pofut2, Nmnat2, Arid3c, Exosc3, Spry4, Shbg, Cycs, 2810021J22Rik, Lonp1, Mras, Rapgef1, Dusp7, Vnn3, Lias, Rlim, Timm21, Anapc4, Hyls1, Cib1, Pfdn6, Smarcd2, Nr0b2, Gga3,
Praf2, Tpm3, Cnksr3, Uxs1, Sf3a3, Gemin4, Zfp384, Shroom1, Swap70, Melk, Pck2, Casp9, Prmt2, Abcf1, Srp19, Grb2, Wwp1, Por, Flad1, Mfap2, Nars2, Commd4, Socs7, Mgat4a, Crebl2,
Plxnd1, Coq9, S100a5, Tnfaip8l3, Prxl2c, Nfe2l2, Fam20b, Tnrc18, Psma7, Phf11a, Zfp638, Tomm34, E2f2, Gnb3, Vps33b, Slc14a1, Lrrc25, Catip, Gtpbp1, Cluh, Rasal1, Rrp1, Mideas, Bbs7, Nmd3,
Ubap2l, Lef1, Fbxw4, Pcdh7, Cyp1b1, Gtf3c2, Selenom, Map2k4, Rexo5, Zfp467, Lck, Snhg16, Mff, Zmym1, Caprin1, Mamstr, Ntng2, Zc4h2, Asl, Vta1, Megf8, Gpr18, Src, Fig4, Zfand2a,
Lyz2, Slc11a2, Ubtd2, Tmem176b, Susd4, Ncapg2, Fiz1, Zfand6, Slc9a5, Slc37a2, Dok2, Mkrn3, Alg11, Slc25a4, Lnpk, Srgap3, Tfpt, Spryd7, Cplane1, Golga3, Mrps11, Calm1, Pard6b, Chrac1, Dapk2,
Lhx1, Myo1h, Igsf6, Timp1, Egr4, Srek1ip1, Gtf2h3, Osgep, Cdk2ap1, Ahrr, Cdiptos, Nherf1, Crk, Hccs, Ppic, Shisa5, Fam50a, Vmac, Med19, Eml5, Pxmp2, Washc2, Arhgef7, Lzts2, Gm5148,
Sirt6, Tsku, Zfyve9, Fchsd1, Aasdhppt, Ccnl2, Gtpbp2, Cox6b1, Lin7c, Uck1, Acadm, Cmtm3, Bin1, Ms4a1, Camkk1, Inpp1, Sympk, Mcoln2, Zfp516, Rnf150, Rpl23a, Dach1, Zmpste24, Wars1, Ctdspl2,
Rbm43, Bach1, Ceacam1, Heatr5a, Pcnx1, A930002H24Rik, Acot8, Cops4, H2-K1, Actn2, Nfyc, Naip5, Rab24, Anks1, Ado, Cnot10, Abcf2, Crtc1, Tmem218, Zfp1007, Gemin7, Irf5, Chic2, Apex1, Slc23a4,
Ostm1, Dph2, Ednrb, Nptx2, Pcnp, R3hdm2, Arpc2, Siah1a, Psmb1, Zyx, Nit1, Hs1bp3, Taf13, Itm2c, Fktn, Dusp28, Fam13b, Cfap251, Ankrd39, Ak9, Polr2a, Psmg3, Sptbn4, Rexo4, Lpar4,
Ahsa2, Arhgef39, Galnt3, Safb, Ccn1, Vhl, Rabif, Gm9903, Trim62, Ccng2, Slc7a11, Gabarapl1, Slc25a10, Abhd17c, Aldh1l2, Zmynd10, Pklr, Tbc1d22a, Fzd5, Oas1c, Kdm7a, E2f4, B4galt6, Gm10961, Ptbp1,
Ifit1bl2, Arhgdib, Kcnh1, Rpl12, Mon1a, Mrps16, Gm28308, Fbh1, Ivns1abp, Prkg1, Efcab14, Ranbp2, Gale, Tmem74, Wasf1, Rpap1, Zmym4, Rnft1, Fam117a, Cdk4, Rimkla, Rnf170, Rreb1, Cplx3, Aip,
Coro1b, Hsph1, Tmem52, Fxr2, Cbfa2t3, Cfap126, Tnfsf4, Bhlhe41, Slc22a4, Gins4, Htr2b, Capza1, Pura, Wdr12, Fntb, Negr1, Trnp1, Sat2, Atp6v0b, Chd9, Phf14, Slc45a1, Tmem65, Btnl10, Caskin2,
Slc4a5, Bcl2a1c, Gorab, Mycbp, Dhx33, Shtn1, 9930111J21Rik1, Emc7, Metrn, Cdk15, Mkln1, Map3k6, Gprin3, Mybl2, Naa20, Ppfibp2, Pgpep1l, Srfbp1, Gnptab, Sav1, Gm11042, Usp10, Lrrc8b, Iqgap1, Nudt19,
Lpar5, Trappc4, Smu1, Rbm6, Dctn2, Wnk2, Gstt1, Nudcd3, Stat3, Cerkl, Gtf2i, Spata17, Pepf, Sack1h, Plpp5, Mx1, Ranbp3, Msn, Eid2, Eif4h, Deptor, H3c1, Siglech, Zfp217, Mfsd8,
Mn1, Ccr5, Itpripl2, Ints6l, Cd5, Eif2s1, Efcab5, Kpna2, Psmc3, Slc67a1, Lrrc28, Nlrc4, Thap3, Srl, Fbxo28, Eps8, Mvd, Stip1, Yipf3, Gzf1, Nr2c2ap, 2310009B15Rik, Pla2g4b, Psmd2, 3110001I22Rik,
Kmt5b, Mblac2, Zfp668, Stil, Nrbp1, Hacd4, Nr1h3, Mfap3, Kansl1l, Hps6, Rell2, Clcn6, Zfp790, Sap30bp, Arhgef17, Prickle4, Mark2, Uggt2, Taf5l, Eif4a1, Rsrp1, Sdhd, Gm10642, Angpt1, Dgki,
Cdk8, Mab21l3, Mctp2, Zfp212, Dnmt3l, Flvcr1, Abcb1b, Carhsp1, H2ac18, Zhx2, Atxn3, Hsd17b4, Golph3, Tlr8, B630019K06Rik, Siral2, Fgfr1op2, Ccl24, Steap3, Mmp14, Ttc33, Sucnr1, Lamtor1, Zfyve19, Xrra1,
Pyurf, Smim29, Smarcad1, Usp2, Zc3h18, Man1a, Acsf2, Ifit2, Tnfrsf9, Borcs8, Med22, Nrxn1, Hps1, Fam219a, Grk4, Rpusd1, Actr1b, Fkbp15, Ints4, Iqce, Rrp9, Mrgbp, Cpsf1, Nsdhl, Haus6,
Cibar1, Rpp40, Fancf, Gata2, Shfl, Slfn3, Zfp595, Cbr3, Faap24, Snx17, Dennd4c, Grk2, Rasal2, Ap2a1, Rnpep, Wdr37, Yipf4, Sack1f, Wdr17, Gdi2, Dennd1a, Cnih2, Tab2, Il4ra, Decr2,
Tnfsf9, Nsd3, Lyrm2, Strap, Rrp15, Nsun3, St3gal2, Hdac4, Khsrp, Oma1, Tmem221, Ccnd3, Slc68a2, Kifc3, Zeb1, Slc25a23, Dnai7, Lats2, Kifbp, Mrps34, Spry2, H2ac11, Clec16a, Rbak, Dhrs7b,
Abcd4, Per2, Hdac8, Ppp4r2, Pdia4, Foxo3, Tfb2m, Tamalin, Lsr, Hmgb2, Cbln3, Oxsr1, Ndufs4, Hspa5, Fnbp1l, 1810010H24Rik, Smim14, Tyro3, Serpina3f, Foxn3, Brwd1, Slc36a2, Rpl32, Mrps25, Drgx,
Tcaim, Parp3, Zfp40, Gm20431, Zbed3, H6pd, Proc, Col17a1, Gcn1, Ntan1, Stk17b, Sbk1, Dnai3, A430033K04Rik, Sel1l3, Wdr13, Mastl, Fbp2, Cherp, Ptges3, Rps6kc1, Map10, Kctd21, Zfp748, Mcub,
Gm16253, Dnajb4, Mcts1, Iqank1, Cenpq, Armcx2, Slc35a1, F930015N05Rik, C1qb, Inka2, Syce2, Slc25a36, Unc119, Unc13a, Hspa4l, Gm4861, Lyrm7, Fabp4, Tasor, Itpr2, Mtf2, Api5, Vps25, Fbxo43, Dip2b,
Slc43a2, Egln1, Cebpd, Smarcc2, Cpt2, Nfkbiz, Gm10762, Soat1, Zfp54, Ttc3, Fbxo6, Gen1, Slc52a2, Pacs1, Jtb, Ncaph, Tlcd2, Ralgapa1, R3hdm1, Dlx1, Polr3k, Camk1, Tlr2, Lix1l, Mlxip,
Syt11, Calhm5, Unc93b1, Acp6, Irf2, Dcaf10, Abcf3, Suox, Spcs2, Timm8b, Rbm25, Akain1, Hspa1a, St8sia1, Tcp1, Rnf11, Dennd1b, Pak4, Asb13, Slc28a2b, Gprc5b, Tmbim4, Zfp953, Tnfaip1, Pierce2,
Marveld1, Dact1, Ccdc159, Itgax, Stag1, Abca8a, Tifab, Il23a, Ccdc157, Syn2, Samd1, Pdzd7, Emc4, Clrn3, Ubl4a, Kcnh6, Scrt2, Ugt1a6b, Zfp12, Atl1, Pdia3, Pcf11, Ttc21a, Polr1a, Sdk2,
Stk26, Hnrnpa2b1, Vps11, Zbtb8a, Ca7, Acaa1a, Trf, Snx32, Uxt, Fos, Lemd3, Maf1, Plcxd2, Strip1, Nsd2, Rsad2, Zfp740, Frg2f1, Zfp952, Bcl7b, Misfa, Septin2, Bdnf, Brsk2, D930048N14Rik,
Phf24, Slc30a7, Fpgt, Tmem216, Txlnb, Gm43720, G6pdx, Cyb561d2, Zfp446, 1700020L13Rik, Idh2, Pfkl, Seh1l, Lztfl1, Dnajc15, Csnk1e, Prss50, Tmem119, Rcbtb1, Kif20a, Cdcp2, Patj, Gsn, Sack1g, Kat5,
Cela1, Cmc4, Atp8b5, Lyrm9, Enpp4, Krtap10-4, Sez6l2, Slc29a2, Slc16a1, Trp53rkb, Rnf215, Spata1, Orc5, Dnah1, Clcn5, Sesn3, Ciart, Csf2ra, Zc3h12b, Mapda, Pex1, Hps4, 1810024B03Rik, Dnajc5, Yeats2,
Pabpc1l, Tnip3, Stn1, Nom1, Ankrd33b, Mta1, Mrpl33, Cirbp, Hspd1, H2ac10, Trim39, Cracd, Znrf3, Slc5a10, Arhgap10, Stxbp5, Cops5, Zfp658, Ctsl, Ndufb10, Srsf1, Immp2l, Psma6, Kntc1, Kif1a,
Bahd1, Lig4, Bud31, Mprip, Ctbp1, Arglu1, Suv39h2, S100a10, Upf1, Insig2, Wdr77, Msto1, Pdgfra, Sclt1, Psma8, Slc30a3, Phf10, Grid2ip, Gipc2, Jmjd1c, Fyn, Acvr1b, Mob4, Tex264, Mia3,
Ids, Grhpr, Tspyl2, Brf1, Rps6kb2, A830005F24Rik, Vegfc, Ice2, Prdm6, Cysltr2, Cenpp, Ca5b, Pcx, Eci3, Cpsf2, Rpl14, Ddr1, Diaph2, Plekha8, Ddx46, Rnf115, Pdgfrb, Pi4k2a, Cnot6l, Maml3,
Zfp106, Dynll2, Evi2a, Lrrn4cl, Mroh7, Six5, Ttll9, Ctu1, Pla2g12b, Dgcr8, Pigz, Cep128, Slamf7, Scn8a, Hdc, Mtf1, Mycn, Cacnb4, Cfap157, Trappc6a, Mosmo, Mbd4, Nufip2, Efcab12, Cnih4,
Sult2b1, Drg2, Edem1, Pigx, Clstn3, Katna1, Elk4, Hsbp1, Rpl21, Uhrf1, Pik3r2, Zbtb9, Rnaseh2c, Ndufs1, Mdh1b, Pakap, Tnni1, Ccdc187, Slc7a2, Klhl15, Traip, Cited2, Sec63, Meak7, Tagln2,
Was, P4hb, Grid1, Nr6a1, Lrrc14b, Kash5, Cyb561d1, Cd47, Asic3, A730061H03Rik, Tmem43, Zmat2, Adamts17, Rnf216, Upk3bl, Fras1, Tbc1d23, Oas3, Ybx1, Ano7, Rac3, Tvp23b, Zbtb5, Cox17, Pomk,
Cav1, Irf1, Dtx3, Cul5, Tceanc2, Fam185a, Casp6, Shc4, Flot2, Spin4, Klhl21, Ncoa6, Braf, Cct7, Ly75, Maco1, Tifa, Trpc4ap, Bcl2a1b, Gtf3c4, Ptprj, Rpn2, Tbp, Scfd1, Psg16,
Sox15, Mpv17l2, Ube2b, Bcorl1, Ddx43, Trappc1, Vps45, Kif15, Sharpin, Mrpl18, Lrrc8d, Ppil4, Ap1g1, Lrrc27, Top3b, Actl6a, Arl4c, Txndc16, Mc1r, Acp1, Hspa4, Coro1a, Dag1, Rbm3, Hsd3b7,
Dnase1l3, Tpcn2, Paip2b, Wdr25, Cs, Spata7, Hs3st1, Cct2, Gsk3b, Chmp1a, Zfp808, Lmln, Micu3, Gpr85, Psap, Chmp7, Ngrn, Fmo5, Cby1, Mad2l1, Nufip1, Lhpp, Rgcc, Eri1, Lrrc36,
Med8, Cnbp, Pigt, Adamts10, Zdhhc3, Stxbp4, Ebag9, Ccdc171, Slc39a4, Zfp1, Slc5a6, Pik3cd, Fkbp5, Pja1, Ctps2, Ddx23, Lmbr1l, Itga5, Ddx19b, Dusp8, Dnali1, Siglec15, Abca4, Cpne7, Eid1,
Enpp1, Map7d1, Entpd6, Lgmn, Pbx2, Nfkb1, Pank1, Usp27x, Glud1, Hykk, Ccm2, Tsen2, Cops2, Ccl22, Cdc45, Hspa2, Foxm1, Lars1, Galk1, Atp5f1a, Tsc22d1, Ctxn2, Zbtb25, Dcakd, Rnf113a1,
Slc25a22, Meig1, Zfp318, Nop16, Mdh2, Chit1, Mapk8ip1, Gtf2h1, Slco4c1, Rpl26, Usp19, Uba6, Tapbpl, Sdcbp, Dock8, Grap, Gm49486, Kif22, Rbm28, Gbp4, St3gal3, Akap3, Cdkn2c, Ston1, Aar2,
Slc35f5, Iigp1c, Hdac7, Reep5, Ptp4a2, Uvssa, Mrpl16, Rbbp7, Agpat1, Arap1, Sec11c, Mrgprf, Pdlim2, Fam3c, Cbarp, Per1, Slc30a6, Ush1c, Cldn10, Shf, Rxrb, Stard13, Bfar, Gm20721, Gm12258,
Ddx49, Adamtsl5, Aggf1, 1810049J17Rik, Nisch, Acot13, Ythdf1, Yju2, Brat1, Rbbp6, Nfkb2, Eif1b, Abhd11, Ndufa8, Idh3a, Ralgapa2, Josd2, Arhgap30, Lancl2, Prim2, Sumo2, Dpysl2, Hyal3, Ago4, Camk2n2,
Tk2, Sgsm2, Pdxk, Yif1a, Zfp568, Pex13, Tshz1, Tollip, Atp6v0c, Rab6b, Trappc10, Psma5, Tnfaip2, Smg6, Tmem106b, Zbtb45, Spef2, Adar, Cnot3, Ppp4r1, Radil, Mtch2, Dpm3, Dab2ip, Nrg4,
Tbccd1, Cep68, Adgrg6, Fgfbp3, Cat, Mcm4, Rapgefl1, Hinfp, Gpn3, Hdac6, Slc25a46, Dido1, A330017A19Rik, Polr1b, Galr1, Gm10778, Gpr155, Zbtb7a, Bcl7a, Lsp1, Nkiras2, Ubr7, Cdc7, Alms1, Ccdc81,
Cdan1, Tgfbrap1, Xrcc6, Cox16, Ccnk, Rab26, Bcl9l, Pfdn2, Tmem41b, St13, Col11a2, Tut4, Rfc1, Usp53, Spred1, Zfp414, Cybc1, Cfap20, Ttc39a, Cep104, Tbkbp1, Ermp1, Pla2g1b, Wasl, Tcta,
Thap7, Fam110a, Vps36, Fam241b, Sord, Cct6b, Lsm2, Dnajc14, Slc35a5, Grcc10, Scyl3, Scarf1, Slc60a1, Tsnax, Cntfr, Mims2, Zfp292, Gan, Phyhd1, Fgf22, Zfp871, Gpatch2l, Zer1, Pomp, Zfp119a,
Slc49a3, Map4k5, Vipr1, Bpnt1, Gm20458, Prmt9, Cyth2, Zgrf1, Phyh, Rbm19, Trip12, Lrfn4, Mapk9, Man1b1, Kptn, Kif23, Phf19, Tbata, Cdc42, Exosc7, Il27, Nasp, Foxred1, Cp, Hsdl2,
Stx18, Cep78, Hira, Fabp12, Dhx32, Zranb3, Eef1d, Arsa, Cnpy4, Synj2, Faxc, Ang, Rnf220, Ankrd11, Kdm4a, Uqcrfs1, Zup1, Cd84, Cdkn2a, Pebp1, Nr2c1, Mcoln3, Git2, Bank1, Snx12,
Hsd17b10, Kcnh4, Ctbs, Pigq, Wdr3, Foxo1, Cwc25, Abcg2, Pnpla2, Akr1c13, Ppm1h, Map4k3, Prr14, Gm43738, Ppil6, Pds5b, Moap1, Golt1b, Sgcb, Wbp1l, Rplp1, Gmppa, Kat7, Golga4, Taf1b,
Rab28, Cdk2, Mphosph6, Pmaip1, Ttc13, Pet100, Adamtsl2, Rbm33, Ppm1d, Siglec5, Gatd3a, Plek2, Nr2f6, Gm6658, Zfp518b, Mecr, Krcc1, Actr3, Bahcc1, Sae1, Dhx16, Eno3, Fyb1, Katnb1, Ndufaf5,
Gse1, Cdkl2, Bbs10, Tnfsf14, Fgd6, Rbsn, Sec13, Fbxo5, Naaa, Ccdc62, Maskbp3, Cd36, Smim35, Gimap6, Snx6, Ppcs, Ccdc92, Atpaf1, Celf1, Sat1, Cdk20, Eif3g, Kif13a, Gapdh, Clec2h,
Dock6, 6030452D12Rik, Cdc25c, Nipa2, Gm10392, Klra3, Sowahc, Hist1h2ap, Uchl5, Dynlrb1, Pitpnm2, B4galt5, Cdc50a, Nab1, Opn1mw, Hlcs, Usp35, Eif2b2, Rragd, P3h1, Elovl7, Vbp1, Kctd14, Mfsd1, Dnlz,
Sirt3, Btbd3, Chek2, Spdl1, Tnks, Fbxo27, Mmp12, Pttg1, Mob3c, Eapp, Pxmp4, Magt1, Ldha, Aph1a, Ubfd1, Dnajb9, Col1a1, Alox5, Sertad3, Rnf168, Stx4a, Sap25, Lyve1, Fuca1, Sin3a,
Mtif2, Iqch, Eaf2, Wrap73, Slc50a1, Ccdc117, Ctcf, Poglut1, Fkrp, Ccl7, Med24, Jun, Ctsh, Or2ag2b, Rufy3, Gbf1, Apc2, Zfp1008, Ppp3r1, Zfp759, Pnpla7, Brf2, Cdk11b, Rpgr, Furin,
Mpdu1, Ppan, Zfp280b, Slc22a15, Zfp846, Emid1, Atg13, Lman2l, Ccnj, Trpm1, Jarid2, Camk2b, Gpatch11, Litaf, Kantr, Zfp639, Slc39a6, Myo1e, Agpat2, Ache, En2, Gphn, Stk16, Slc1a1, Dhrs7,
Pde12, Mgst3, Erp29, Mix23, Cmtm6, Elp4, Rab5if, Zfp607b, Atp8b2, Rasa1, Gpr31, Dpm1, Rnf187, Fbxo9, Rnf138rt1, Dock4, Cul4b, Peg12, Gigyf1, Rnf13, Hbq1a, Rb1, Pnpla6, Pptc7, Lins1,
Ccdc162, Nrm, Sec23a, Ube2i, Tdrd5, Nwd1, Wipf1, Slc38a10, Thop1, Egfr, Slc33a1, Prrc2b, Traj33, Exo5, Tmed4, Ccdc134, Fbxo38, Ap3d1, Slc25a33, Nmbr, Sar1a, Sypl2, Bloc1s5, Ttc27, Zfand3,
Il11ra1, Ipo9, Pogk, Egln3, Polr1d, Cenpl, Smim10l1, Zfp236, Bzw1, Rpp38, Hpgds, Atl2, Tmod4, Cab39, Cct4, Ofd1, Exd1, Birc3, Cnot11, Blm, Dhrs1, H1f2, Ptpn3, Smad4, Tyrobp,
Hycc2, Ints6, Sec61a2, Lrrc14, Mxd1, Mndal, Ankrd46, Ripk1, Anln, Rnase4, Fbxl3, Dbt, Spock1, Decr1, Ppp1r12c, Ccnh, Tmem131l, Chchd2l2, Aimp2, Tmem176a, Sirt7, Msantd1, 2700049A03Rik, Mis18a, Frat1,
4933427D14Rik, Xpo1, Blzf1, Map3k9, Synj1, Hfe, Lmnb2, Rpl27a, Tm2d1, Hif1a, Sfxn4, Nicol1, Marcks, Zfp788, Utp6, Il12a, Runx2, Drc3, Sirpd, Arhgdia, Gm28778, Satb1, Entrep3, Yipf5, Tec,
Kansl3, Atg4b, Gmcl1, Pepd, Stradb, Fan1, Mycl, 9130230L23Rik, Kctd1, N4bp3, Gm10300, Ahsa1, Atp5pf, Lbp, Dcaf13, Ppil2, Rps27a, Mafg, Phf12, Mis12, Arfgap1, Procr, Ccdc71l, Flt4, Ndfip2,
Nudt17, Usp42, P3h3, Mgrn1, Ddx39b, Slc39a11, Slc23a2, Col27a1, Mgl2, Pgp, Plekha7, Cd37, St6galnac3, Gpr34, Itgav, Sir2l1, Dennd2b, Taok3, Mtmr14, Stam2, Prdx3, Ldah, Echdc1, Rabep1, Samd12,
Fbxl20, Slfn2, Lmf2, Pa2g4, Tpgs1, Pgpep1, Rps17, Ror1, Ptges2, Plekhg5, Dennd2d, Xdh, Commd9, Dbp, Fads1, Eed, Adat1, Terf1, Rnasel, Or11i1, Zfp277, Rgs11, Zmiz2, Abcb8, Dmxl1,
Nol12, Fam53c, Lrp8, H2-T5, Cenpu, Ell, Prn, Gapt, Necap2, Saysd1, Osgin1, Syap1, Hoxa1, Nup85, Yju2b, Isca1, Tpt1, Ighv1-58, Glb1, Ift70a1, Cenpo, Fpgs, Zswim7, Gnpda2, Nomo1,
Fndc1, Ehmt1, Pts, Tmem68, Slc16a3, Slc9a9, Lrrc17, Mllt6, Aoc1, Stk3, Sms, Foxb2, Manea, Pop4, Ttc21b, Rcan3, Zfp420, Podxl2, Bltp3a, Mcm3, Nubpl, Nlrp1b, Shcbp1, Hdgf, Adat3,
Polr2k, Cfp, Med28, Hamp, Depdc1b, Atxn2l, Slc12a4, Ccdc196, Zfp326, Krtap5-3, Ogt, Tigar, Rest, Dusp3, Limch1, Tbc1d14, Sec62, Arl6ip4, Mrpl54, Kif18a, Zfp41, Asb2, Ncapg, Zfp811, Coxfa4,
Snrpc, Pramel12, Mpc2, Cic, Pdk2, Clint1, Tbc1d5, Abca5, Dusp4, Ccl2, Fxr1, Nf2, Rnmt, Lad1, Fzd3, Susd1, Saxo6, C1galt1, Tjp3, Gpank1, Rnf128, Rack1, Ube2z, Mtmr2, Pik3c3,
Smpd4, Rab11a, Jmjd8, B4galt3, Pex3, Cx3cl1, Trav10n, Osgin2, Rfesd, Fam180a, Nudt5, Cyp2j6, Rps2, Prss36, Xlr4b, Fbxw10, Ttc39d, Lbr, Fam204a, Aig1, Tnnt1, Stt3b, Glrx2, Zdhhc24, BC035044,
Ssbp2, Dusp19, Afg1l, Unc5b, Snx16, Srsf4, Mau2, Gatc, Thoc7, Sprn, Traf3, Isg15, Fmnl2, Pacc1, Foxh1, Dync1li2, Tuba1b, 6820408C15Rik, Ssc4d, Mtm1, 9530068E07Rik, Calm2, Ppargc1a, Srpk2, Vps29,
Lrmda, Gucy2g, Mrps17, Tmem183a, Fv1, Rbm12, Slc35a3, Sema7a, Klhl33, Zc3h6, Slc27a4, Etfa, Spns3, Vrk2, Herpud1, Lsm7, Nfkbib, Zfp935, Bsdc1, Eif5, Tax1bp1, Tfg, Ppp1r14a, Tasl2, Mtfmt,
Dync2li1, Rbbp9, Mid1ip1, Mms19, Csgalnact2, Pole3, Fas, Ncald, Ephb2, Phb1, Hp1bp3, Smap2, Cyp2j9, Milr1, Acod1, Zpld2, Trpm4, Parp11, Letmd1, Lrrc61, 2010109A12Rik, Ugcg, Mms22l, Rps12, Ppp1r12a,
Aplnr, Slc41a3, Rundc3b, Ccp110, Pemt, Frmd4b, Marf1, Fabp3, 1600014C23Rik, Ift81, Drc4, Dazap1, Zfp61, Immp1l, Jak1, En1, Cldn12, Cipc, Uvrag, Dffa, Gm27029, Casp8ap2, Mpv17, Mtfp1, Nxn,
Rbm46, Gid4, Tatdn3, Prkcz, Ctif, Wdfy2, Man2a2, Klhdc3, Cks2, Tti2, Ctsa, Cd81, Fndc7, Hsd17b14, Mfsd6, Zfp141, Sys1, Arl14ep, Cdh1, Zfp354b, Elovl4, Bnipl, Egr1, Ntn3, Ttc19,
Glrx3, Pex5, Npy, Wdtc1, Psmg2, Fxyd5, Dnaaf10, Dnaaf11, Mks1, Cited4, Xrcc3, Kmt2b, Slc39a1, Olr1, Gbp8, P2ry6, Mrpl53, Zfp219, Flnb, Med21, Foxred2, Prelid3a, Matk, Rnf26, Wdr24,
Snrnp40, Sirpb1a, Rnf146, Hells, Cog1, Tmem245, Ptrh2, Ctnnb1, Vma21, Bysl, Tcp11l2, Luc7l3, Inpp4b, Cdk9, Lrrc56, Opa3, Trip10, Znhit3, Pcyt2, Zfp105, Ssc5d, Hsd17b8, Crybg1, Dtx4, Ccdc59,
Xkr5, Lgr6, BC051142, Cdk18, Idi1, Fam89a, Mars2, Snx19, Prmt6, Psmc6, Aqp9, Srr, Cdc20, Hpn, Med13l, Sfi1, Gm2a, Pard6g, Rasgrf1, Fbxl12, Radx, Vcl, Il1rn, Edem3, Capza2,
Zcchc4, Mink1, Mpi, Haus2, Pls3, Prpf31, Cdk14, Eif2s2, Usp24, Otud4, Abhd4, Tarm1, Dad1, Slc35b3, H13, Gtf2h4, Huwe1, Nemf, Zfp777, Hyal1, Rpl10, Rhd, Anxa5, Gltp, Rcc1l,
Phf13, Ninl, Dhx38, Trdmt1, Clasp1, Epb41l5, Stard3, Zfp617, Mad2l1bp, Cd151, Adgrv1, Pop1, Efcc1, Myh9, Cxcl10, Mrps31, Zfp707, Esf1, Stc2, Ptpn23, Rpl7a, Srsf3, Mterf1a, Lcmt1, Ube2e1,
Btbd9, Oser1, Zfp946, Ambra1, Gtf2h2, Ap3s2, Fam221b, Dock7, Ripor2, Pcnx2, Esam, Rhod, Lpar6, Aacs, Zfp367, Naf1, Timm44, Pkm, Mrpl50, Itgal, Fam110b, Tex261, Pfkfb1, Bbc3, Wnt2b,
Dixdc1, Lamc1, Nudcd2, C130050O18Rik, Reps2, Tfpi, Parp2, Cox5b-ps, Swi5, Eef2k, Mllt11, Zfp940, Gdf1, Oaz2, Lrp1, Pum1, Crebrf, Rabgap1, Inf2, Tango2, Sox4, Pabpc4, Trav10d, Rtf1, Fgl2,
Lsmem1, Mef2d, Fhl4, P2rx2, Trappc3, Btf3, Chtf18, Socs1, Wnt11, Mark4, 4930519G04Rik, Bst1, Mex3c, Dusp1, Atf7ip, Adck5, Fars2, Tia1, Snf8, Tmem179b, Tpx2, Dnajc28, Trim30b, Ccdc88b, 2610021A01Rik,
Mrpl19, Nol7, Cnot6, Hsd17b7, Pmvk, Ctps1, Wars2, Xxylt1, Syt6, Aurka, Ncbp2, Tspyl4, Atp10a, Bard1, Clpp, Rtf2, Plpp2, Ccdc25, Top2b, Tmem150a, Trp53rka, Mrpl23, Pxn, Ucp2, Uros,
Lrrc39, Fam234b, Sox13, Zfp995, Txnip, Stmn1, Galnt12, Top3a, Fam227a, Nsun6, Prxl2b, Atp5mj, Cry2, Ankrd9, Plxdc1, Rab9, Rmc1, Plcg1, Psma1, Ccdc146, Sema4b, Zfp551, Taf15, Tmsb10, Plpp3,
Trpm2, Tdg, Slc31a2, Tet2, Sart1, Pnkd, D5Ertd579e, Gsx2, Rasgrp2, Stx16, Stxbp6, H2bc14, Thap4, Aebp2, Drc1, Mrpl47, Stk38, Nup107, Sstr2, Pkn3, Mrc1, Atosa, Gng8, Entr1, Lrrk1,
Ccdc32, Rassf6, Parl, Acvr2b, Camk2g, Dalrd3, Rin1, Ptcd3, Zfp945, Glul, Lpin1, Htatip2, Pafah2, Sdhc, Cdc73, Nectin2, Ccin, Zfp949, Rab11fip2, Trmo, Tmem263, Sfmbt2, Reep4, Chm, Gstk1,
Ints1, Arhgap29, Tor4a, Rbm7, Gsto1, Hlx, Mfge8, Ogdh, Caap1, Pdlim5, Cck, Slc44a1, Frmd8, Armc10, Rad52, Chek1, Zfp69, Kcnn4, Zpbp2, Rgs12, Mapk6, Ciao2a, Dlec1, Cyb5r1, 4930544D05Rik,
Mettl18, Lclat1, Smim7, Nudt12, Zbtb12, Kifc2, Il1r1, Nr4a1, Gm28041, 1700064H15Rik, Fech, Dcaf8, Pcp4l1, Prpf39, Nek7, Mri1, Vcf2, Pgap1, Tcf4, Cdkn2aip, Mafk, Bmx, H2az1, Zfp532, Batf3,
Kit, Rps23, Bod1, Rpa3, Fundc1, Pacs2, Esyt1, Flt3, Dgkh, Tmx1, Snn, Relt, Vwa3b, Dut, Itgb8, Zc3hc1, Cfap77, Prkcd, Atf5, Rab1a, Ckap2, Dnm1l, Dyrk1a, Tmem109, Epn2,
Ip6k2, Copb2, Clec4e, Mrpl17, Ilf3, Poc1b, Lzts3, Dap3, Nfkbid, Bphl, Tdrd3, Aplp2, Terf2ip, Cdkn2d, Taf7, Tceal1, Rps19, Ccdc50, Ugt1a6a, Tstd3, Wdr7, Rhot1, Msantd3, Ceacam10, Ube2v2,
Tll2, Nudt4, Sox8, Emc6, Fbxo22, Mfsd2a, Mogat1, Rpl30, Vdac2, Tada2a, Nrbf2, Cfap221, Igbp1, Limk2, Cacul1, Nat9, Dnajb12, Isoc1, Pdgfa, Polrmt, Stoml2, Ankrd24, Pkn1, Cks1b, Srm,
Or51r1, Blvrb, Zbtb26, Abhd13, B4galnt1, Eng, Zfp692, Insm1, Plekhg1, Urgcp, Paox, Spink10, Tnni2, Chn2, Psmb5, Pak2, Rffl, Retsat, Snai2, Rnf8, Exo1, Hdlbp, Gpd1l, Npm3, Zfp512,
Bcl10, Kbtbd12, Nfe2l1, D2hgdh, Rabl3, Fam133b, Tdo2, Nthl1, Carinh, Zdhhc6, Arpc5, Zfp385c, Pih1d1, 4930564D02Rik, Rufy4, Zfp91, Sccpdh, Abcg4, Psmb10, Cptp, Nutm1, Kcmf1, Ptpre, Stpg2, Saxo2,
Polr1h, Rbm10, Mrpl11, Ypel5, Shpk, Dock11, Gars1, Cinp, Syk, Myzap, Cstdc2, Actr6, Scn1a, Rrp12, Morn1, Tnfaip6, Dars1, Ada, Garnl3, Eml3, Fhl3, R3hdm4, Bex3, Ap1g2, Prpsap2,
Rasa2, Lmbrd2, Bola3, Ahcyl2, Ate1, Ipo11, Ctnnbip1, Cntrl, Serpinb10, Bag3, Arid1b, Sike1, Mbd6, Vps16, Lrp5, Fzd7, Pla2g15, Selp, Gm10645, Rab7, Slc25a29, Ssx2ip, Dnpep, Bcs1l, Kpna4,
Rsu1, Eva1c, Shisa9, Dcp1a, Csrnp2, Psme3, Dhx34, Zfp715, Lsm10, Ankrd35, Gm20422, Snx3, Clhc1, Ficd, Uqcrh, Derpc, Mettl13, Ksr1, F10, Taf9, Rpl3, Wdr46, Rars1, Atp6v0d2, Gpatch3,
Zfhx2, Rasgrp3, Prss32, Rbis, Map3k12, Lpar3, Topors, Coro7, Pjvk, Gm3604, Tmx4, Smad5, Paxx, M6pr, Rmp64, Zfp442, Alk, Szt2, Zfp213, Tlr11, Trim34a, Suz12, Tnk2, Cadm1, Cd68,
Vim, Ttyh3, Slc25a12, B3galt5, Pomgnt2, Fbxw7, Spata2, Fdps, Ptbp2, Ccdc141, Prkn, Wdr35, Abhd17b, Tmem243, Dcbld1, Cdc40, Lacc1, Avl9, Smco3, Snx27, Sgsh, Rtn4ip1, Ttf1, Ehd1, Nccrp1,
Dynlt3, Tmcc1, Ccr4, Crot, Gtpbp6, Plaat5, Glrp1, Elf4, Det1, Zfp653, Fbxo4, Nav2, Pfdn5, Rps28, Slc30a9, Gpr68, Dnajc25, Rgs7, Senp6, Actr10, Fam20c, Zwint, Klhl22, Smarcal1, Gtf2a1,
Armh1, Pak6, Ncapd2, Cenpe, Cops8, Tra2b, Mmachc, Sirpa, Eda2r, Maf, Phldb3, Icam2, Ints2, Tbc1d10a, Mpo, Adipor1, Gnpda1, Tmem156, Dhx36, Kif3b, Tsga13, Ky, Dagla, Lta4h, Rnd1,
Lrrc24, Pyroxd2, Sp110, Cirsr, Tut1, Slc25a34, Plbd1, Parp6, Tmem41a, Tfb1m, H2bc18, Rpl28, Ccdc107, Ddx56, Pdss2, Gm5141, Dus4l, Dok4, Isl2, Gramd1a, Fastkd3, Mast4, Cse1l, Upf2, Alg8,
Tpgs2, Nae1, Map3k4, Hes1, A930033H14Rik, Ppp2ca, Fbxo25, Dnajb11, Mettl1, Hnrnpm, Slc18a1, Klhdc8b, Tsr2, Mtmr11, Ankrd10, Ndufa5, Mapkbp1, Stat5a, Ifi35, Ctss, Gapvd1, C2cd2l, Slc24a3, Chmp4b, Cldnd1
